Spondyloenchondrodysplasia with immune dysregulation
Homo sapiens, GenCC gene-disease validity submissions

Identifier: MONDO:0011939

Genes (1):
- ACP5 (acid phosphatase 5, tartrate resistant): strong (autosomal recessive, Labcorp Genetics (formerly Invitae)) PMID:21217752 PMID:21217755; supportive (autosomal recessive, Orphanet) PMID:21217752 PMID:21217755; definitive (autosomal recessive, G2P) PMID:12786759 PMID:13524805; strong (autosomal recessive, PanelApp Australia) PMID:2363422 PMID:21217752
